Organism: Bos taurus
Source: Gene Ontology annotations
Aspect: biological process
Evidence codes: IBA biological aspect of ancestor; IEA electronic annotation; ISS sequence or structural similarity

Genes annotated directly (6):
- PRPF19 (pre-mRNA processing factor 19): involved in, ISS; IEA
- TSSC4 (tumor suppressing subtransferable candidate 4): involved in, ISS; IBA; IEA
- PRPF3 (pre-mRNA processing factor 3): involved in, ISS
- PRP4K (pre-mRNA processing factor kinase PRP4K): involved in, ISS
- USP4 (ubiquitin specific peptidase 4): involved in, ISS; IBA; IEA
- PRPF6 (pre-mRNA processing factor 6): involved in, ISS; IBA

Genes annotated directly: involved in, IEA (13):
- Bos taurus (cattle) U4 spliceosomal RNA (ENSBTAG00000044700.3)
- LOC112442478 (uncharacterized LOC112442478)
- LOC112448176 (uncharacterized LOC112448176)
- PRPF31 (pre-mRNA processing factor 31)
- LOC112444378 (U6 spliceosomal RNA)
- Bos taurus (cattle) U4 spliceosomal RNA (ENSBTAG00000043625.3)
- LOC112442112 (U4 spliceosomal RNA)
- Bos taurus (cattle) U4 spliceosomal RNA (ENSBTAG00000044700.2)
- Bos taurus (cattle) U4 spliceosomal RNA (ENSBTAG00000044452.4)
- Bos taurus (cattle) U4 spliceosomal RNA (ENSBTAG00000044452.3)
- Bos taurus (cattle) U4 spliceosomal RNA (ENSBTAG00000043625.2)
- LOC112448641 (uncharacterized LOC112448641)
- LOC112447595 (U6 spliceosomal RNA)

Complexes and other annotated entities (10):
- lncRNA (ENSBTAG00000058126.1): involved in, IEA
- lncRNA (ENSBTAG00000069653.1): involved in, IEA
- U4 spliceosomal RNA (ENSBTAG00000043668.2): involved in, IEA
- U4 spliceosomal RNA (ENSBTAG00000043690.2): involved in, IEA
- U4 spliceosomal RNA (ENSBTAG00000043707.2): involved in, IEA
- U4 spliceosomal RNA (ENSBTAG00000043883.2): involved in, IEA
- U4 spliceosomal RNA (ENSBTAG00000044815.2): involved in, IEA
- U5 spliceosomal RNA (ENSBTAG00000045029.2): involved in, IEA
- U6 spliceosomal RNA (ENSBTAG00000044273.2): involved in, IEA
- U6 spliceosomal RNA (ENSBTAG00000044849.2): involved in, IEA

GO term: spliceosomal tri-snRNP complex assembly
The formation of a tri-snRNP complex containing U4 and U6 (or U4atac and U6atac) snRNAs and U5 snRNAs and associated proteins. This includes reannealing of U4 and U6 (or U4atac and U6atac) snRNAs released from previous rounds of splicing to reform the U4/U6 snRNP (or U4atac/U6atac snRNP) as well as the subsequent association of the U5 snRNP with the U4/U6 snRNP (or U4atac/U6atac snRNP) to form a tri-snRNP that is ready to reassemble into another spliceosome complex.
Identifier: GO:0000244
Synonyms: assembly of spliceosomal tri-snRNP; spliceosomal tri-snRNP assembly
Parent terms: is a spliceosomal snRNP assembly
